Organism: Pseudomonas aeruginosa PAO1
Source: Gene Ontology annotations
Aspect: molecular function
Evidence codes: IEA electronic annotation; ISS sequence or structural similarity

Genes annotated directly (1):
- accC: enables, IEA; ISS

Genes annotated directly: enables, IEA (5):
atuF, liuD, PA0494, PA1400, PA5436

GO term: biotin carboxylase activity
Catalysis of the reaction: ATP + biotin-carboxyl-carrier protein + CO2 = ADP + phosphate + carboxybiotin-carboxyl-carrier protein.
Identifier: GO:0004075
Parent terms: is a ligase activity, forming carbon-nitrogen bonds
